# Hypoplasia of the uterus

Organism: Homo sapiens
Source: Human Phenotype Ontology gene annotations

Underdevelopment of the uterus.

Genes with this phenotype in their diseases (56):
- ADH5 (alcohol dehydrogenase 5 (class III), chi polypeptide): AMED syndrome, digenic (OMIM:619151, 1/6)
- B3GLCT (beta 3-glucosyltransferase): Peters plus syndrome (OMIM:261540); Peters plus syndrome (ORPHA:709, occasional)
- BMP15 (bone morphogenetic protein 15): ovarian dysgenesis 2 (OMIM:300510, 2/2)
- BMPR1B (bone morphogenetic protein receptor type 1B): acromesomelic dysplasia 3 (OMIM:609441, 1/1)
- C14orf39 (chromosome 14 open reading frame 39): premature ovarian failure 18 (OMIM:619203, 1/1)
- CHD7 (chromodomain helicase DNA binding protein 7): Normosmic congenital hypogonadotropic hypogonadism (ORPHA:432, frequent)
- CLPP (caseinolytic mitochondrial matrix peptidase proteolytic subunit): Perrault syndrome 3 (OMIM:614129, 3/9)
- COX7B (cytochrome c oxidase subunit 7B): linear skin defects with multiple congenital anomalies 1 (OMIM:309801)
- CYB5A (cytochrome b5 type A): 46,XY difference of sex development due to isolated 17,20-lyase deficiency (ORPHA:90796, very frequent)
- CYP11B1 (cytochrome P450 family 11 subfamily B member 1): congenital adrenal hyperplasia due to 11-beta-hydroxylase deficiency (OMIM:202010)
- CYP17A1 (cytochrome P450 family 17 subfamily A member 1): 46,XY difference of sex development due to isolated 17,20-lyase deficiency (ORPHA:90796, very frequent)
- DCAF17 (DDB1 and CUL4 associated factor 17): Woodhouse-Sakati syndrome (ORPHA:3464, very frequent); Woodhouse-Sakati syndrome (OMIM:241080)
- DHH (desert hedgehog signaling molecule): 46,XY sex reversal 7 (OMIM:233420, frequent); 46,XY gonadal dysgenesis-motor and sensory neuropathy syndrome (ORPHA:168563, very frequent)
- DONSON (DNA replication fork stabilization factor DONSON): Meier-Gorlin syndrome 10 (OMIM:621528, 1/1)
- DUSP6 (dual specificity phosphatase 6): Normosmic congenital hypogonadotropic hypogonadism (ORPHA:432, frequent)
- EMX2 (empty spiracles homeobox 2): Normosmic congenital hypogonadotropic hypogonadism (ORPHA:432, frequent)
- ERAL1 (Era like 12S mitochondrial rRNA chaperone 1): Perrault syndrome 6 (OMIM:617565, 1/1)
- ESR1 (estrogen receptor 1): Estrogen resistance syndrome (ORPHA:785, very frequent); estrogen resistance syndrome (OMIM:615363, 1/1)
- FGF17 (fibroblast growth factor 17): Normosmic congenital hypogonadotropic hypogonadism (ORPHA:432, frequent)
- FGF8 (fibroblast growth factor 8): Normosmic congenital hypogonadotropic hypogonadism (ORPHA:432, frequent)
- FGFR1 (fibroblast growth factor receptor 1): Normosmic congenital hypogonadotropic hypogonadism (ORPHA:432, frequent)
- FIGLA (folliculogenesis specific bHLH transcription factor): premature ovarian failure 6 (OMIM:612310, 2/4)
- FOXL2 (forkhead box L2): blepharophimosis, ptosis, and epicanthus inversus syndrome (OMIM:110100); Blepharophimosis-ptosis-epicanthus inversus syndrome plus (ORPHA:572333, occasional); premature ovarian failure 3 (OMIM:608996)
- GNRH1 (gonadotropin releasing hormone 1): Normosmic congenital hypogonadotropic hypogonadism (ORPHA:432, frequent); hypogonadotropic hypogonadism 12 with or without anosmia (OMIM:614841)
- GNRHR (gonadotropin releasing hormone receptor): Normosmic congenital hypogonadotropic hypogonadism (ORPHA:432, frequent)
- HCCS (holocytochrome c synthase): linear skin defects with multiple congenital anomalies 1 (OMIM:309801)
- HNF1B (HNF1 homeobox B): renal cysts and diabetes syndrome (OMIM:137920, 1/23)
- HOXA13 (homeobox A13): hand-foot-genital syndrome (OMIM:140000, 1/1)
- HS6ST1 (heparan sulfate 6-O-sulfotransferase 1): Normosmic congenital hypogonadotropic hypogonadism (ORPHA:432, frequent)
- IRF6 (interferon regulatory factor 6): autosomal dominant popliteal pterygium syndrome (OMIM:119500)
- KIF14 (kinesin family member 14): lethal fetal cerebrorenogenitourinary agenesis/hypoplasia syndrome (OMIM:616258, 2/2); microcephaly 20, primary, autosomal recessive (OMIM:617914, 2/7)
- KISS1 (KiSS-1 metastasis suppressor): Normosmic congenital hypogonadotropic hypogonadism (ORPHA:432, frequent); hypogonadotropic hypogonadism 13 with or without anosmia (OMIM:614842)
- KISS1R (KISS1 receptor): Normosmic congenital hypogonadotropic hypogonadism (ORPHA:432, frequent); hypogonadotropic hypogonadism 8 with or without anosmia (OMIM:614837)
- LARS2 (leucyl-tRNA synthetase 2, mitochondrial): Perrault syndrome 4 (OMIM:615300, 5/11)
- MRPS22 (mitochondrial ribosomal protein S22): ovarian dysgenesis 7 (OMIM:618117)
- MSH5 (mutS homolog 5): premature ovarian failure 13 (OMIM:617442, 2/2)
- NDUFB11 (NADH:ubiquinone oxidoreductase subunit B11): linear skin defects with multiple congenital anomalies 1 (OMIM:309801)
- NHLH2 (nescient helix-loop-helix 2): Normosmic congenital hypogonadotropic hypogonadism (ORPHA:432, frequent)
- NIN (ninein): Seckel syndrome 7 (OMIM:614851, 2/2)
- NR5A1 (nuclear receptor subfamily 5 group A member 1): premature ovarian failure 7 (OMIM:612964, 2/9); 46,XY sex reversal 3 (OMIM:612965, occasional)
- NSMF (NMDA receptor synaptonuclear signaling and neuronal migration factor): Normosmic congenital hypogonadotropic hypogonadism (ORPHA:432, frequent)
- NUP107 (nucleoporin 107): ovarian dysgenesis 6 (OMIM:618078, 5/5)
- POR (cytochrome p450 oxidoreductase): Antley-Bixler syndrome with genital anomalies and disordered steroidogenesis (OMIM:201750, 1/3)
- PPP2R3C (protein phosphatase 2 regulatory subunit B''gamma): gonadal dysgenesis, dysmorphic facies, retinal dystrophy, and myopathy (OMIM:618419, 4/4)
- PROK2 (prokineticin 2): Normosmic congenital hypogonadotropic hypogonadism (ORPHA:432, frequent)
- PROKR2 (prokineticin receptor 2): Normosmic congenital hypogonadotropic hypogonadism (ORPHA:432, frequent)
- SOHLH1 (spermatogenesis and oogenesis specific basic helix-loop-helix 1): ovarian dysgenesis 5 (OMIM:617690, 4/4)
- SOX11 (SRY-box transcription factor 11): intellectual developmental disorder with microcephaly and with or without ocular malformations or hypogonadotropic hypogonadism (OMIM:615866, 1/2)
- SOX9 (SRY-box transcription factor 9): 46,XX sex reversal 2 (OMIM:278850)
- SPIDR (scaffold protein involved in DNA repair): ovarian dysgenesis 9 (OMIM:619665, 3/3)
- SPRY4 (sprouty RTK signaling antagonist 4): Normosmic congenital hypogonadotropic hypogonadism (ORPHA:432, frequent)
- STRA6 (signaling receptor and transporter of retinol STRA6): microphthalmia, syndromic 9 (OMIM:601186)
- TAC3 (tachykinin precursor 3): Normosmic congenital hypogonadotropic hypogonadism (ORPHA:432, frequent)
- TACR3 (tachykinin receptor 3): Normosmic congenital hypogonadotropic hypogonadism (ORPHA:432, frequent)
- WDR11 (WD repeat domain 11): Normosmic congenital hypogonadotropic hypogonadism (ORPHA:432, frequent)
- WNT4 (Wnt family member 4): Müllerian aplasia and hyperandrogenism (ORPHA:247768, very frequent)

Identifier: HP:0000013
Synonyms: Hypoplastic uterus; Rudimentary uterus; Small uterus; Underdeveloped uterus
Parent terms: is a Aplasia/hypoplasia of the uterus
